Gene group: Rgk gtpases (RGK)
Species: Drosophila melanogaster
Database: FlyBase gene groups
Identifier: FBgg0000325
Parent terms: subgroup of Ras gtpase superfamily (RAS-SF)

Members (3):
- Rgk1 (Rad, Gem/Kir family member 1)
- Rgk2 (Rad, Gem/Kir family member 2)
- Rgk3 (Rad, Gem/Kir family member 3)
